Disease: agnathia-otocephaly complex
Species: Rattus norvegicus
Database: Alliance of Genome Resources disease annotations
Description: A physical disorder characterized by mandibular hypoplasia or agnathia, ventromedial auricular malposition (melotia) and/or auricular fusion (synotia), and microstomia with oroglossal hypoplasia or aglossia. Holoprosencephaly is the most commonly identified association, but skeletal, genitourinary and cardiovascular anomalies and situs inversus have been reported.
Identifier: DOID:0060341
Synonyms: agnathia-holoprosencephaly; agnathia-holoprosencephaly-situs inversus syndrome; AGOTC; dysgnathia complex; dysgnathia complex, agnathia-holoprosencephaly; otocephaly
Parent terms: is a physical disorder; is a holoprosencephaly; is a Jaw Abnormalities
Evidence codes: IEA electronic annotation

Associated genes (3):
- Foxh1 (forkhead box H1): implicated via orthology, IEA based on Foxh1 (Mmu)
- Prrx1 (paired related homeobox 1): implicated via orthology, IEA based on PRRX1 (Hsa)
- Trappc10 (trafficking protein particle complex subunit 10): implicated via orthology, IEA based on Trappc10 (Mmu)
